Organism: Homo sapiens
Source: Harmonizome dataset DisGeNET Gene-Phenotype Associations
Set type: phenotype
Association: gene-phenotype associations curated from genetic association studies
Measurement: genetic association by data aggregation from genome-wide association and other genetic association studies

Genes (237):
CCL3, KDSR, IL17RA, TRPV3, ERCC2, TGM1, GPT, TNFRSF1B, GJA1, AZU1, IL16, ADAM17, SCN9A, TLR1, FOXP3, RNF168, IL2RA, MEFV, PEPD, KRT9, KIT, CDSN, MBL2, PGM3, EBP,
GJB2, GIT1, TGFB1, KRT1, LRP1, XPA, MEN1, KNG1, IL1RN, SULT2B1, COL9A2, DSP, CDKN2B, ITGA3, LIG4, COL5A2, SLN, AP1S1, TP53, ADH1B, MC1R, DOCK3, TRPV5, HAVCR2, KRT10,
NSDHL, PECAM1, IL22, IL1B, MT-CO2, ERCC5, NOD2, IL10, GJB6, ALB, NGF, SCN10A, GABPA, RENBP, PDGFB, ARG1, SCN8A, AHR, SLC7A1, HLA-DQB1, CTSB, CSTA, KRT83, PLCG2, KRT16,
EPHA5, SGSM3, ARTN, PRG4, CD28, TGM5, IFNG, PEBP1, GJB4, TRAF3IP2, SERPING1, MED1, S100A12, HLA-DRB1, LOC102724971, MIF, ANGPT2, PPBP, SLC52A1, F2RL1, HDLBP, TLR2, TSC1, SEC14L2, GSTA1,
ACTB, XRCC3, NLRP3, ACSL4, MVK, SLURP1, MOXD1, GNAQ, TRPM4, IL17F, AKR1A1, MB, HLA-B, HPGD, CD79A, SLC25A4, IKBKG, C9, CXCL8, KRT2, EGFR, PERP, CACNA1A, MMP1, BPTF,
SCN11A, LORICRIN, IFIH1, GAPDH, STING1, CSF2, IL21, AQP5, IKZF1, CALCA, CDKN1B, IL1A, TNF, PKP1, EGF, FECH, MTX1, HEBP1, WNT10A, PIGL, SOD3, CAMP, IL36RN, HCCS, GJB3,
CXCR3, IL17RC, PIP, STAM2, TGM2, IL9, LIPN, ST3GAL4, TRPV6, COX7B, COL2A1, COL9A1, NR1I2, LOC102723407, RBP1, TP63, ERCC3, TRPV1, SOD2, XRCC4, NFE2L2, NBEAL2, BLM, COL1A1, SLBP,
XPC, ICAM1, KLK5, IL15, PTGS2, FLG, NLRC4, CLEC7A, TSC2, NFKB1, COL9A3, PKD1, CRAT, COMP, FCGR1A, CDKN1A, GIT2, FYTTD1, NBEAL1, MMP9, CDKN2C, FERMT1, PRPF6, IL17A, VEGFA,
DSG4, IL6, SELE, STAT3, CCL2, KRT7, MBTPS2, PTX3, ATP2C1, ALDH2, PSEN1, PSMB8, SDHD, KRT5, TNFRSF1A, VEGFC, ISG20, ERCC4, COL5A1, NGFR, ELOVL4, SLC7A2, XRCC1, PORCN, NDUFB11,
S100A7, ELN, DDB2, TAFAZZIN, ALDH3A2, SLC11A1, CXCL1, IL4, SLC39A4, CTLA4, GSTP1, CRABP2

Set: Erythema
Redness of the skin, caused by hyperemia of the capillaries in the lower layers of the skin. (Human Phenotype Ontology, HP_0010783)
Link: https://www.disgenet.org/browser/0/1/0/C0747241
